Organism: Homo sapiens
Source: Harmonizome dataset GO Biological Process Annotations 2015
Set type: biological process

Genes (236):
ATP8A2, TBCE, KCNH2, SLMAP, MYOF, NPPA, MYH14, RPS6KB1, SCN5A, TPCN2, KCNE5, PRKG1, HMOX1, SGCA, FKBP1B, SRSF1, PDE4D, ROCK1, VCL, SLC6A8, TSHZ3, RYR1, CLCN1, KCNJ12, GALR2,
ADORA1, BDKRB2, KCNJ2, TCAP, SORBS1, SMPX, HCN4, CHRM3, KCNMA1, MYH8, DTNA, SCN4B, HTR1D, KCNIP2, HDAC4, MYH7, SLC8A1, DRD1, MYH1, MEF2C, GJC1, TNNC1, MYBPC3, HEY2, CACNA1H,
EDN1, STAC3, NMUR1, INPP5F, P2RX4, ACTC1, MYL2, CACNA1S, DLG1, ANK2, TNF, TMOD3, MYH3, NKX2-5, MYH11, VEGFB, MKKS, FLII, HTR7, CCDC78, TPM2, TAFAZZIN, ANKRD2, MYLK, SCN4A,
ATP1A1, LMOD3, TNNI3, ATP1A2, VIPR1, KLHL41, ITGB5, RYR3, ALDOA, MYL9, TRDN, LMOD2, ROCK2, NOS1, PSEN2, ASPH, MYOM1, PXN, PDE5A, AGT, IGF1, JSRP1, CAMK2D, HSBP1, PGAM2,
HRC, KCNQ1, DMD, SCO2, P2RX6, CKMT2, NOS3, GDNF, SCN1B, GATA4, SULF1, ARG2, GAA, MYOC, SCN3B, LMOD1, RCSD1, MYH6, ACTA2, TPM3, CASQ2, ARHGEF11, SULF2, MYL1, MYL4,
EDN3, RAP1GDS1, STBD1, IL1B, MYOT, MYH2, SNTB1, PIK3CA, TMOD1, P2RX3, ACTG2, TACR2, ATP2A1, TPM4, P2RX2, GJA1, SNTA1, TTN, MYL12B, RYR2, MYLK2, CYBA, GATA6, CSRP3, MYOG,
TACR1, CHRNB2, SOD1, P2RY1, GLRA1, MYH4, HTR2A, CACNG1, UTRN, DRD2, GSN, TRIM63, CHRNG, EMD, PIK3C2A, TNNC2, EDNRA, RGS2, SMTN, PPP1R13L, CHRND, KDM4A, CHRNE, CHRNA1, TMOD4,
CHRNB4, CFLAR, ATP1B1, KNG1, LTB4R, MAP2K3, GUCY1A1, SMAD5, MSTN, KLF15, DES, MYL6, ADRA1A, EDNRB, IRAG1, GNAO1, ITGA1, SSPN, BBS2, FKBP1A, MYOM2, CAMTA2, GAMT, SCN2B, MAP2K6,
GSTM2, CERT1, CRYAB, HTR2B, CALD1, NDUFS6, SORBS3, MYH13, TNNT1, TRIM72, TNNT3, OXTR, ADORA2B, TPM1, TLN1, SSTR2, UTS2, PLN, PABPN1, CHUK, MB, GRK2, IL15, FXYD1, HOMER1,
CHRNB1, MYL6B, TMOD2, TNNI2, EDN2, MYL3, SCN7A, PLA2G6, TBX20, CACNA1C, ACTA1

Set: muscle system process
A organ system process carried out at the level of a muscle. Muscle tissue is composed of contractile cells or fibers. (Gene Ontology, GO_0003012)
Link: http://amigo.geneontology.org/amigo/term/GO:0003012
